Gene list: Lung-cd8-positive Alpha-Beta T Cell
Species: Homo sapiens
Database: Enrichr library Tabula Sapiens
Set type: marker genes of a cell type
Resource: https://tabula-sapiens-portal.ds.czbiohub.org/

Genes (100):
AREG, B2M, BTG1, CCL4, CD69, CXCR4, EEF1A1, EIF1, FAU, FOS, FTH1, FTL, HLA-A, HLA-B, HSP90AA1, IL7R, JUND, KLF6, MT-ATP6, MT-CO1, MT-CO2, MT-CO3, MT-CYB, MT-ND1, MT-ND2,
MT-ND3, MT-ND4, NFKBIA, PTMA, RPL10A, RPL11, RPL12, RPL13A, RPL14, RPL15, RPL18, RPL18A, RPL19, RPL21, RPL23A, RPL26, RPL27A, RPL28, RPL29, RPL3, RPL30, RPL32, RPL34, RPL35, RPL35A,
RPL36, RPL37, RPL37A, RPL38, RPL39, RPL41, RPL5, RPL6, RPL7A, RPL8, RPL9, RPLP1, RPLP2, RPS11, RPS13, RPS14, RPS15, RPS15A, RPS16, RPS18, RPS19, RPS2, RPS20, RPS21, RPS23,
RPS24, RPS25, RPS27, RPS27A, RPS28, RPS29, RPS3, RPS3A, RPS4X, RPS5, RPS6, RPS7, RPS8, RPS9, RPSA, S100A4, SRGN, TMSB10, TMSB4X, TNFAIP3, TPT1, TSC22D3, TXNIP, UBA52, ZFP36L2
